Organism: Xenopus tropicalis
Source: Gene Ontology annotations
Aspect: biological process
Evidence codes: IEA electronic annotation

Genes annotated directly (1):
- atoh7 (atonal bHLH transcription factor 7): acts upstream of or within, IEA

Further genes annotated to more specific terms (8):
prom1, rdh13, reep6, rpgrip1, rpgrip1l, rs1, ush1c, xirp1

GO term: neural retina development
The progression of the neural retina over time from its initial formation to the mature structure. The neural retina is the part of the retina that contains neurons and photoreceptor cells.
Identifier: GO:0003407
Parent terms: is a animal gross anatomical part developmental process; part of retina development in camera-type eye
Child terms with annotated genes: retina layer formation (4); camera-type eye photoreceptor cell differentiation (4)
